ClinVar Gene-Phenotype Associations
Organism: Homo sapiens
Source: Harmonizome
SNP-phenotype associations curated by ClinVar users from various sources

BBS7 (Bardet-Biedl syndrome 7)
LRRK2 (Parkinson disease 8, autosomal dominant)
ALG6 (Congenital disorder of glycosylation type 1C)
STAT1 (Immunodeficiency 31C)
TJP2 (Progressive familial intrahepatic cholestasis 4)
GUCY2D (Cone-rod dystrophy 6)
SMC3 (Cornelia de Lange syndrome 3)
GALC (Galactosylceramide beta-galactosidase deficiency)
MYH7, TNNI3 (Cardiomyopathy, restrictive)
SLC30A2 (Reduced zinc in breast milk)
TBX1 (DiGeorge sequence)
ANK2 (Arrhythmia; Any cardiac rhythm other than the normal sinus rhythm. Such a rhythm may be either of sinus or ectopic origin and either regular or irregular. An arrhythmia may be due to a disturbance in impulse formation or conduction or both. (Human Phenotype Ontology, HP_0011675))
GGCX (Pseudoxanthoma elasticum-like disorder with multiple coagulation factor deficiency)
CD4 (Okt4 epitope deficiency)
ABCB11 (Benign recurrent intrahepatic cholestasis 2)
TH (Segawa syndrome, autosomal recessive)
SLC2A1 (Glucose transporter type 1 deficiency syndrome)
SGCA (Limb-girdle muscular dystrophy, type 2D)
CYP24A1 (Idiopathic hypercalcemia of infancy)
PCSK9 (Hypercholesterolemia, autosomal dominant, 3)
NSDHL (NSDHL-Related Disorders)
SERPINF1 (Osteogenesis imperfecta type 12)
GMPPB (Congenital muscular dystrophy-dystroglycanopathy with brain and eye anomalies, type A14)
ALG8 (Congenital disorder of glycosylation type 1H)
ALS2 (Juvenile primary lateral sclerosis; Juvenile primary lateral sclerosis (JPLS) is a very rare motor neuron disease characterized by progressive upper motor neuron dysfunction leading to loss of the ability to walk with wheelchair dependence, and subsequently, loss of motor speech production. (Orphanet Rare Disease Ontology, Orphanet_247604))
CYBA (Granulomatous disease, chronic, autosomal recessive, cytochrome b-negative)
REEP2 (Spastic paraplegia 72, autosomal recessive)
FGD4 (Charcot-Marie-Tooth disease, type 4H; Charcot-Marie-Tooth disease, type 4H (CMT4H) is a demyelinating CMT peripheral sensorimotor polyneuropathy (Orphanet Rare Disease Ontology, Orphanet_99954))
GPR179 (Congenital stationary night blindness, type 1E)
ANK2, KCNE2, KCNH2, KCNJ2, KCNQ1, SCN5A (Congenital long QT syndrome)
